DG(18:4(6Z,9Z,12Z,15Z)/20:1(11Z)/0:0)
Homo sapiens, Harmonizome dataset HMDB Metabolites of Enzymes

Link: http://www.hmdb.ca/metabolites/HMDB07340
Set type: metabolite
Association: protein-metabolite associations by manual literature curation
Measurement: association by literature curation

Genes (120):
- AGK (acylglycerol kinase)
- AKAP13 (A-kinase anchoring protein 13)
- ARAF (A-Raf proto-oncogene, serine/threonine kinase)
- ARHGAP29 (Rho GTPase activating protein 29)
- ARHGAP45 (Rho GTPase activating protein 45)
- ARHGEF2 (Rho/Rac guanine nucleotide exchange factor 2)
- ARHGEF28 (Rho guanine nucleotide exchange factor 28)
- AWAT1 (acyl-CoA wax alcohol acyltransferase 1)
- AWAT2 (acyl-CoA wax alcohol acyltransferase 2)
- BRAF (B-Raf proto-oncogene, serine/threonine kinase)
- CDC42BPA (CDC42 binding protein kinase alpha)
- CDC42BPB (CDC42 binding protein kinase beta)
- CDC42BPG (CDC42 binding protein kinase gamma)
- CDIPT (CDP-diacylglycerol--inositol 3-phosphatidyltransferase)
- CDS1 (CDP-diacylglycerol synthase 1)
- CDS2 (CDP-diacylglycerol synthase 2)
- CEL (carboxyl ester lipase)
- CHN1 (chimerin 1)
- CHN2 (chimerin 2)
- CHPT1 (choline phosphotransferase 1)
- CIT (citron rho-interacting serine/threonine kinase)
- DAGLA (diacylglycerol lipase alpha)
- DAGLB (diacylglycerol lipase beta)
- DEF8 (differentially expressed in FDCP 8 homolog)
- DGAT1 (diacylglycerol O-acyltransferase 1)
- DGAT2 (diacylglycerol O-acyltransferase 2)
- DGAT2L6 (diacylglycerol O-acyltransferase 2 like 6)
- DGKA (diacylglycerol kinase alpha)
- DGKB (diacylglycerol kinase beta)
- DGKD (diacylglycerol kinase delta)
- DGKE (diacylglycerol kinase epsilon)
- DGKG (diacylglycerol kinase gamma)
- DGKH (diacylglycerol kinase eta)
- DGKI (diacylglycerol kinase iota)
- DGKK (diacylglycerol kinase kappa)
- DGKQ (diacylglycerol kinase theta)
- DGKZ (diacylglycerol kinase zeta)
- GAL3ST1 (galactose-3-O-sulfotransferase 1)
- GMIP (GEM interacting protein)
- KSR1 (kinase suppressor of ras 1)
- KSR2 (kinase suppressor of ras 2)
- LIPC (lipase C, hepatic type)
- LIPE (lipase E, hormone sensitive type)
- LIPF (lipase F, gastric type)
- LIPG (lipase G, endothelial type)
- LPL (lipoprotein lipase)
- MOGAT1 (monoacylglycerol O-acyltransferase 1)
- MOGAT2 (monoacylglycerol O-acyltransferase 2)
- MOGAT3 (monoacylglycerol O-acyltransferase 3)
- MYO9A (myosin IXA)
- MYO9B (myosin IXB)
- PCYT1A (phosphate cytidylyltransferase 1A, choline)
- PDZD8 (PDZ domain containing 8)
- PGS1 (phosphatidylglycerophosphate synthase 1)
- PITPNM1 (phosphatidylinositol transfer protein membrane associated 1)
- PLCB1 (phospholipase C beta 1)
- PLCB2 (phospholipase C beta 2)
- PLCB3 (phospholipase C beta 3)
- PLCB4 (phospholipase C beta 4)
- PLCD1 (phospholipase C delta 1)
- PLCD3 (phospholipase C delta 3)
- PLCD4 (phospholipase C delta 4)
- PLCE1 (phospholipase C epsilon 1)
- PLCG1 (phospholipase C gamma 1)
- PLCG2 (phospholipase C gamma 2)
- PLCH1 (phospholipase C eta 1)
- PLCH2 (phospholipase C eta 2)
- PLCZ1 (phospholipase C zeta 1)
- PLEKHM1 (pleckstrin homology and RUN domain containing M1)
- PLEKHM1P1 (pleckstrin homology and RUN domain containing M1 pseudogene 1)
- PLEKHM3 (pleckstrin homology domain containing M3)
- PLPP1 (phospholipid phosphatase 1)
- PLPP2 (phospholipid phosphatase 2)
- PLPP3 (phospholipid phosphatase 3)
- PNLIP (pancreatic lipase)
- PNLIPRP1 (pancreatic lipase related protein 1)
- PNLIPRP2 (pancreatic lipase related protein 2 (gene/pseudogene))
- PNLIPRP3 (pancreatic lipase related protein 3)
- PNPLA2 (patatin like domain 2, triacylglycerol lipase)
- PNPLA3 (patatin like domain 3, 1-acylglycerol-3-phosphate O-acyltransferase)
- PNPLA4 (patatin like domain 4, phospholipase and triacylglycerol lipase)
- PRKCA (protein kinase C alpha)
- PRKCB (protein kinase C beta)
- PRKCD (protein kinase C delta)
- PRKCE (protein kinase C epsilon)
- PRKCG (protein kinase C gamma)
- PRKCH (protein kinase C eta)
- PRKCI (protein kinase C iota)
- PRKCQ (protein kinase C theta)
- PRKCZ (protein kinase C zeta)
- PRKD1 (protein kinase D1)
- PRKD2 (protein kinase D2)
- PRKD3 (protein kinase D3)
- RACGAP1 (Rac GTPase activating protein 1)
- RAF1 (Raf-1 proto-oncogene, serine/threonine kinase)
- RAPGEF2 (Rap guanine nucleotide exchange factor 2)
- RASGRP1 (RAS guanyl releasing protein 1)
- RASGRP2 (RAS guanyl releasing protein 2)
- RASGRP3 (RAS guanyl releasing protein 3)
- RASGRP4 (RAS guanyl releasing protein 4)
- RASSF1 (Ras association domain family member 1)
- RASSF5 (Ras association domain family member 5)
- ROCK1 (Rho associated coiled-coil containing protein kinase 1)
- ROCK2 (Rho associated coiled-coil containing protein kinase 2)
- SGMS1 (sphingomyelin synthase 1)
- SGMS2 (sphingomyelin synthase 2)
- SNTG1 (syntrophin gamma 1)
- STAC (SH3 and cysteine rich domain)
- STAC2 (SH3 and cysteine rich domain 2)
- STAC3 (SH3 and cysteine rich domain 3)
- TNS2 (tensin 2)
- TRPC3 (transient receptor potential cation channel subfamily C member 3)
- TRPC6 (transient receptor potential cation channel subfamily C member 6)
- TRPC7 (transient receptor potential cation channel subfamily C member 7)
- UNC13A (unc-13 homolog A)
- UNC13B (unc-13 homolog B)
- UNC13C (unc-13 homolog C)
- VAV1 (vav guanine nucleotide exchange factor 1)
- VAV2 (vav guanine nucleotide exchange factor 2)
- VAV3 (vav guanine nucleotide exchange factor 3)
